Organism: Mus musculus
Source: miEAA, GO Annotations indirect mature

microRNAs (7):
mmu-miR-129-5p mmu-miR-17-5p mmu-miR-218-5p mmu-miR-340-5p mmu-miR-5104 mmu-miR-590-3p mmu-miR-669n

microRNA set: protein localization to cytosolic proteasome complex involved in ERAD pathway (GO:1904379)
